# Glomerular cell, Kidney

Organism: Mus musculus
Source: CellMarker 2.0
Tissue: Kidney
Condition: normal

Marker genes (4):
- Ramp3 (receptor (calcitonin) activity modifying protein 3): experiment (PMID 30846559)
- Fabp4 (fatty acid binding protein 4, adipocyte): experiment (PMID 30846559)
- Robo2 (roundabout guidance receptor 2): experiment (PMID 30846559)
- Magi2 (membrane associated guanylate kinase, WW and PDZ domain containing 2): experiment (PMID 30846559)

Cell Ontology: CL:1000746
Papers: Single-Cell RNA Profiling of Glomerular Cells Shows Dynamic Changes in Experimental Diabetic Kidney Disease. Journal of the American Society of Nephrology : JASN 2019 (PMID 30846559)
